Organism: Mus musculus
Source: MSigDB 2026.2.Mm, Mammalian Phenotype Ontology

Members (108):
Adamtsl2 Alkbh1 Alx1 Ankrd11 Arid5b Arsb Ascl5 B3glct Baz1b Bcl11b Bmp4 Bmp5 Brd4 Cacna1s Cask Ccn2 Chrd Chst11 Chuk Col11a1 Col2a1 Crebbp Crkl Dlx5 Dnmt3b
E330023G01Rik Ednra Egfr Fgf9 Fgfr1 Fgfr2 Fgfr3 Foxc1 Gas1 Gja1 Gli2 Gsc Gt(ROSA)26Sor Hand2 Hbs1l Hnrnph2 Hoxa3 Hras Hspg2 Ifitm5 Ihh Kat6b Kmt2d Limk2 Lmna
Loxl3 Ltbp1 Ltbp3 Lztr1 Mir140 Mmp14 Mmp2 Msx1 Nkd1 Npr2 Pappa2 Pax7 Pdpk1 Pds5b Pfas Phex Pitx1 Pkdcc Pole4 Prdm16 Prickle1 Prkra Psip1 Pth1r Pthlh
Rai1 Rfng Ror2 Rps6ka3 Rspo2 Ryk Satb2 Schip1 Sh3pxd2b Six1 Ski Slc10a7 Sostdc1 Sox9 Spry2 Tbx1 Tbx15 Tcof1 Tfap2a Tgds Tgfb2 Tgif1 Tiparp Tmco1 Tmem107
Tmem94 Trps1 Vegfa Wdr19 Wnt5a Wwp2 Xylt1 Zeb1

Set: MP_SHORT_FACIAL_BONE
length reduction or truncation of one or more facial bones
Exact source: MP:0030384
